Francolinus pondicerianus interpositus: curated Gene Ontology annotations
Source: UniProt-GOA
Evidence codes: ISS sequence or structural similarity

extracellular region (cellular component, GO:0005576)
- IFNG (Interferon gamma): located in, ISS

macrophage activation (biological process, GO:0042116)
- IFNG: involved in, ISS

response to interleukin-18 (biological process, GO:0070673)
- IFNG: involved in, ISS
